PMC2842081 F1
Homo sapiens, Enrichr library PFOCR Pathways 2023

Study: PMC2842081
Set type: genes read from a pathway figure of a published paper
Resource: https://pfocr.wikipathways.org/

Genes (9):
ATM, ATR, BLM, DKC1, POT1, POT1A, TERT, TPP1, WRN
